# Candesartan Action Pathway

Organism: Rattus norvegicus
Source: SMPDB, Enrichment Map gene sets
Note: members projected from human orthologs

Genes (6):
Ace, Agt, Agtr1a, Gnaq, Gnb1, Ren

Identifier: SMP0000158
